spermatogenic failure
Rattus norvegicus, Alliance of Genome Resources disease annotations

A male infertility characterized by disruption of the process of sperm development from diploid cells into mature haploid spermatozoa.

Identifier: DOID:0111910
Synonyms: SPGF
Parent terms: is a male infertility
Child terms with annotated genes: X-linked spermatogenic failure 9 (1); spermatogenic failure 2 (1); spermatogenic failure 18 (1); spermatogenic failure 20 (1); spermatogenic failure 3 (2); spermatogenic failure 8 (1); spermatogenic failure 19 (1); spermatogenic failure 12 (1); spermatogenic failure 15 (1); spermatogenic failure 7 (1); spermatogenic failure 17 (1); spermatogenic failure 4 (1); spermatogenic failure 22 (1); spermatogenic failure 10 (1); spermatogenic failure 14 (1); spermatogenic failure 11 (1); spermatogenic failure 23 (1); spermatogenic failure 13 (1); spermatogenic failure 5 (1); X-linked spermatogenic failure 2 (1); Y-linked spermatogenic failure 2 (1); spermatogenic failure 1 (1); spermatogenic failure 68 (1); spermatogenic failure 69 (1); spermatogenic failure 70 (1); spermatogenic failure 71 (1); spermatogenic failure 72 (1); spermatogenic failure 73 (1); spermatogenic failure 74 (1); spermatogenic failure 75 (1); spermatogenic failure 76 (1); spermatogenic failure 77 (1); spermatogenic failure 78 (1); spermatogenic failure 79 (1); spermatogenic failure 80 (1); spermatogenic failure 81 (1); spermatogenic failure 82 (1); spermatogenic failure 83 (1); spermatogenic failure 84 (1); spermatogenic failure 86 (1); spermatogenic failure 87 (1); spermatogenic failure 88 (1); spermatogenic failure 89 (1); spermatogenic failure 90 (1); spermatogenic failure 91 (1); spermatogenic failure 92 (1); spermatogenic failure 93 (1); spermatogenic failure 94 (1); spermatogenic failure 95 (1); X-linked spermatogenic failure 5 (2); X-linked spermatogenic failure 6 (1); X-linked spermatogenic failure 7 (10); X-linked spermatogenic failure 8 (1); spermatogenic failure 96 (1); spermatogenic failure 97 (1); spermatogenic failure 98 (1); spermatogenic failure 99 (1); spermatogenic failure 100 (1); spermatogenic failure 101 (1); spermatogenic failure 102 (1)
Evidence codes: IEA electronic annotation

Associated genes (4):
- Ccdc34 (coiled-coil domain containing 34): implicated via orthology, IEA based on Ccdc34 (Mmu)
- Dynlt2b-ps1 (dynein light chain Tctex-type 2B, pseudogene 1): implicated via orthology, IEA based on Dynlt2b (Mmu)
- Rnf212 (ring finger protein 212): implicated via orthology, IEA based on narya (Dme)
- Sart3 (spliceosome associated factor 3, U4/U6 recycling protein): implicated via orthology, IEA based on Rnp4F (Dme)

Further genes annotated to more specific terms (124):
4933416I08Rikl Acr Actl7a Actl9 Actl9b Ak7 Ak9 Akap3 Armc12 Armc2 Atg4d Aurkc Brdt Catip Catsper1 Catspert Ccdc146 Ccdc159 Ccdc188 Ccdc62 Ccin Cep112 Cfap206 Cfap251 Cfap43
Cfap44 Cfap47 Cfap54 Cfap57 Cfap58 Cfap61 Cfap69 Cfap70 Cfap91 Cntrob Ct55 Ct55l1 Ct55l2 Cylc1 Dnah1 Dnah10 Dnah12 Dnah17 Dnah2 Dnah8 Dnali1 Dnhd1 Dpy19l2 Drc1 Dzip1
Fancm Fbxo43 Fkbp6 Fsip2 Ggn Hsp90b1 Ift74 Iqcn Kash5 Kcnu1 Klhl10 LOC120099188 LOC120099189 LOC120099190 LOC120099191 LOC120099259 LOC120099287 Lrrc23 M1ap Mei1 Meiob Mov10l1 Msh4 Msh5 Nanos1
Nr5a1 Nup210l Pdha2 Plcz1 Pmfbp1 Pnldc1 Ppp2r3c Qrich2 Rbbp7 Rpl10l Septin12 Septin4 Shoc1 Six6os1 Slc26a8 Sohlh1 Spaca1 Spag17 Spata16 Spata22 Spef2 Spink2 Srsf6 Ssx1 Ssx2
Stag3 Stk33 Sun5 Syce1 Sycp2 Sycp3 Taf4b Tdrd9 Tekt3 Terb1 Terb2 Tex11 Tex14 Tex15 Tsga10 Ttc21a Ttc29 Usp26 Usp9y Wdr19 Xrcc2 Zmynd15 Zpbp Zswim7
